large intestine (part 1 of 2)
Mus musculus, Alliance of Genome Resources curated wild-type expression

Identifier: EMAPA:19252
Parent terms: part of intestine
Child terms with annotated genes: rectum (426); colon (1201); cecum (859); large intestine crypt of lieberkuhn (12); large intestine epithelium (78); large intestine wall (95); large intestine mesenchyme (14)
Aspect: anatomical structure
Further genes annotated only to more specific terms: 1405

Genes expressed here (1082):
- Hap1: (TS28, knock-in reporter) PMID:24194600
- Sstr1: (TS28, RT-PCR)
- Gucy2c: (TS28, northern) PMID:8780725
- Rgp1: (TS28, knock-in reporter) PMID:24194600
- Chrm4: (TS28, knock-in reporter) PMID:24194600
- Bbs10: (TS28, knock-in reporter) PMID:24194600
- Ipo8: (TS28, knock-in reporter) PMID:24194600
- Cxcr3: (TS28, RT-PCR)
- Il11ra1: (TS28, RT-PCR) PMID:9073505
- Mir3099: (TS28, RT-PCR) PMID:21466694
- Orai1: (TS28, knock-in reporter) PMID:24194600
- Cebpd: (TS26, northern) PMID:12175512; (TS28, northern) PMID:12175512
- Edn3: (TS24, RNA in situ) PMID:9895385; (TS22, RT-PCR) PMID:17131407; 2 more
- Trib2 (tribbles pseudokinase 2): (TS28, knock-in reporter) PMID:24194600
- Fbxl16: (TS28, knock-in reporter) PMID:24194600
- Ret (ret proto-oncogene): (TS20, RT-PCR) PMID:17131407; (TS19, knock-in reporter) PMID:17362911
- Rbm4b: (TS28, knock-in reporter) PMID:24194600
- Pigq: (TS28, knock-in reporter) PMID:24194600
- Usp38: (TS28, knock-in reporter) PMID:24194600
- Slc50a1: (TS28, knock-in reporter) PMID:24194600
- Mtf1 (metal response element binding transcription factor 1): (TS28, knock-in reporter) PMID:24194600
- Txnip: (TS28, knock-in reporter) PMID:24194600
- Parp16: (TS28, knock-in reporter) PMID:24194600
- Polr1a: (TS28, knock-in reporter) PMID:24194600
- Cyp4f16: (TS28, knock-in reporter) PMID:24194600
- A1cf: (TS28, knock-in reporter) PMID:24194600
- Pcnx3: (TS28, knock-in reporter) PMID:24194600
- Ccr1l1: (TS28, RT-PCR)
- Chd4: (TS28, knock-in reporter) PMID:24194600
- Timp2: (TS28, northern) PMID:9013889
- Hspb2: (TS28, knock-in reporter) PMID:24194600
- Igf2bp1: (TS25, RT-PCR) PMID:15121863; (TS25, immunohistochemistry) PMID:15121863; 2 more
- Vps9d1: (TS28, knock-in reporter) PMID:24194600
- Ccnt2: (TS28, knock-in reporter) PMID:24194600
- Adgre5: (TS28, RT-PCR)
- Cacng4: (TS28, RT-PCR)
- Rbm22: (TS28, knock-in reporter) PMID:24194600
- Rilpl2 (Rab interacting lysosomal protein-like 2): (TS28, knock-in reporter) PMID:24194600
- Timp3: (TS28, knock-in reporter) PMID:24194600; (TS28, northern) PMID:9013889
- Ednra: (TS28, knock-in reporter) PMID:24194600
- Rfc1: (TS28, knock-in reporter) PMID:24194600
- Tyms: (TS28, knock-in reporter) PMID:24194600
- Dnajc16: (TS28, knock-in reporter) PMID:24194600
- Gfpt1: (TS28, knock-in reporter) PMID:24194600
- Tmem151b: (TS28, knock-in reporter) PMID:24194600
- Nefm: (TS22, immunohistochemistry) PMID:8730812; (TS21, immunohistochemistry) PMID:8730812
- Trim39: (TS28, knock-in reporter) PMID:24194600
- Atf2 (activating transcription factor 2): (TS28, knock-in reporter) PMID:24194600
- Epb41l4b: (TS28, knock-in reporter) PMID:24194600
- Lpar1 (lysophosphatidic acid receptor 1): (TS28, knock-in reporter) PMID:24194600
- Pcgf1: (TS28, knock-in reporter) PMID:24194600
- Shf: (TS28, knock-in reporter) PMID:24194600
- Atn1: (TS28, knock-in reporter) PMID:24194600
- Rab5a: (TS28, knock-in reporter) PMID:24194600
- Epas1: (TS28, knock-in reporter) PMID:24194600
- Bicdl1: (TS28, knock-in reporter) PMID:24194600
- Tnks2: (TS28, knock-in reporter) PMID:24194600
- Stxbp1: (TS28, knock-in reporter) PMID:24194600
- Strn3: (TS28, knock-in reporter) PMID:24194600
- Cacna1b: (TS28, knock-in reporter) PMID:24194600
- Cacna2d3 (calcium channel, voltage-dependent, alpha2/delta subunit 3): (TS28, RT-PCR); (TS28, knock-in reporter) PMID:24194600
- Strn4: (TS28, knock-in reporter) PMID:24194600
- Htr7: (TS28, RT-PCR)
- Rec8: (TS28, knock-in reporter) PMID:24194600
- Eci2: (TS28, knock-in reporter) PMID:24194600
- Cul4a: (TS28, knock-in reporter) PMID:24194600
- Pskh1: (TS28, knock-in reporter) PMID:24194600
- Ccr6: (TS28, RT-PCR)
- Grin3a: (TS28, knock-in reporter) PMID:24194600
- Med11: (TS28, knock-in reporter) PMID:24194600
- Sema5a: (TS28, RT-PCR)
- Abca7: (TS28, knock-in reporter) PMID:24194600
- Usp3: (TS28, knock-in reporter) PMID:24194600
- Mlxipl: (TS22, RNA in situ) PMID:11230181; (TS24, RNA in situ) PMID:11230181
- Gpr151: (TS28, RT-PCR)
- Hspb1: (TS28, knock-in reporter) PMID:24194600
- Plekha3: (TS28, knock-in reporter) PMID:24194600
- Lypla1: (TS28, knock-in reporter) PMID:24194600
- Mogs: (TS28, knock-in reporter) PMID:24194600
- Eif1b: (TS28, knock-in reporter) PMID:24194600
- Vwa8: (TS28, RT-PCR) PMID:29660410
- Cyp2u1: (TS28, knock-in reporter) PMID:24194600
- Scamp5: (TS28, knock-in reporter) PMID:24194600
- Xpnpep3: (TS28, knock-in reporter) PMID:24194600
- Dmap1: (TS28, knock-in reporter) PMID:24194600
- Ccrl2: (TS28, RT-PCR)
- Leprotl1: (TS28, knock-in reporter) PMID:24194600
- Adcy1: (TS28, knock-in reporter) PMID:24194600
- Vps39 (VPS39 HOPS complex subunit): (TS28, knock-in reporter) PMID:24194600
- Stx18: (TS28, knock-in reporter) PMID:24194600
- Xpnpep2: (TS22, immunohistochemistry) PMID:21854845
- Mtmr1: (TS28, RT-PCR)
- Lcp1: (TS28, knock-in reporter) PMID:24194600
- Rasa1: (TS28, knock-in reporter) PMID:24194600
- Nat8f5: (TS28, knock-in reporter) PMID:24194600
- Mmp13: (TS27, RT-PCR) PMID:35493520; (TS26, RT-PCR) PMID:35493520
- Sst: (TS28, knock-in reporter) PMID:24194600
- Mad2l2: (TS28, western) PMID:23463509
- Sorl1 (sortilin-related receptor, LDLR class A repeats-containing): (TS28, knock-in reporter) PMID:24194600
- Mepce: (TS28, knock-in reporter) PMID:24194600
- Mmp7: (TS27, western) PMID:35493520; (TS26, western) PMID:35493520; 2 more
- Rgs5: (TS28, RT-PCR); (TS28, knock-in reporter) PMID:24194600
- Ptcd3: (TS28, knock-in reporter) PMID:24194600
- Tubb2b: (TS28, RT-PCR) PMID:26105993
- Scg2: (TS28, knock-in reporter) PMID:24194600
- Fscn1: (TS28, western) PMID:7738015; (TS28, northern) PMID:7738015
- Ets1: (TS20, RT-PCR) PMID:17131407
- Rint1: (TS28, knock-in reporter) PMID:24194600
- Wdr24: (TS28, knock-in reporter) PMID:24194600
- Stx3: (TS28, knock-in reporter) PMID:24194600
- Il6st: (TS28, knock-in reporter) PMID:24194600
- Ccr7: (TS28, RT-PCR)
- Clca2: (TS28, RT-PCR)
- Fam186b: (TS28, knock-in reporter) PMID:24194600
- Alg10: (TS28, knock-in reporter) PMID:24194600
- Ube2j1: (TS28, knock-in reporter) PMID:24194600
- Col1a2: (TS28, knock-in reporter) PMID:24194600
- Asb8: (TS28, knock-in reporter) PMID:24194600
- Trpc6: (TS28, knock-in reporter) PMID:24194600
- Frs2: (TS28, knock-in reporter) PMID:24194600
- Pcp4l1: (TS28, knock-in reporter) PMID:24194600
- Ilk: (TS28, knock-in reporter) PMID:24194600
- Exosc8: (TS28, knock-in reporter) PMID:24194600
- Naip1 (NLR family, apoptosis inhibitory protein 1): (TS28, RT-PCR)
- Rexo4: (TS28, knock-in reporter) PMID:24194600
- Vezt: (TS28, knock-in reporter) PMID:24194600
- Celsr2: (TS28, RT-PCR)
- Fgf10: (TS28, knock-in reporter) PMID:24194600
- Slc25a35 (solute carrier family 25, member 35): (TS28, knock-in reporter) PMID:24194600
- Anapc13 (anaphase promoting complex subunit 13): (TS28, knock-in reporter) PMID:24194600
- Tor1aip1: (TS28, knock-in reporter) PMID:24194600
- Gpr183: (TS28, knock-in reporter) PMID:24194600
- Emc10: (TS28, knock-in reporter) PMID:24194600
- Mmp12: (TS27, RT-PCR) PMID:35493520; (TS26, RT-PCR) PMID:35493520
- Esrrg: (TS28, RT-PCR)
- Kcnb1: (TS28, knock-in reporter) PMID:24194600
- Rgmb: (TS27, RT-PCR) PMID:16032658; (TS28, RT-PCR) PMID:16032658
- Gimap8: (TS28, knock-in reporter) PMID:24194600
- Erap1: (TS28, RT-PCR)
- Nin: (TS28, knock-in reporter) PMID:24194600
- Mmp16: (TS28, RT-PCR)
- Prkab2: (TS28, knock-in reporter) PMID:24194600
- Rdx: (TS28, knock-in reporter) PMID:24194600
- Adgrg7: (TS28, knock-in reporter) PMID:24194600
- Adsl: (TS28, knock-in reporter) PMID:24194600
- Vps4a: (TS28, knock-in reporter) PMID:24194600
- Pacsin2: (TS28, knock-in reporter) PMID:24194600
- Gosr2 (golgi SNAP receptor complex member 2): (TS28, knock-in reporter) PMID:24194600
- Sun2 (Sad1 and UNC84 domain containing 2): (TS28, knock-in reporter) PMID:24194600
- Adora2b: (TS28, knock-in reporter) PMID:24194600
- Gtpbp10: (TS28, knock-in reporter) PMID:24194600
- Zfp281: (TS28, RT-PCR) PMID:31455666
- Cgn: (TS28, knock-in reporter) PMID:24194600
- Elk1: (TS28, knock-in reporter) PMID:24194600
- Sgta: (TS28, knock-in reporter) PMID:24194600
- Prkcsh: (TS28, knock-in reporter) PMID:24194600
- Ybx1: (TS28, western) PMID:16954378
- Dcaf10: (TS28, knock-in reporter) PMID:24194600
- Xcr1: (TS28, RT-PCR)
- Chic2: (TS28, knock-in reporter) PMID:24194600
- Zfp871: (TS28, knock-in reporter) PMID:24194600
- Dnajb12: (TS28, knock-in reporter) PMID:24194600
- Gria4: (TS28, RT-PCR)
- Zfp830: (TS28, knock-in reporter) PMID:24194600
- Nup62: (TS28, knock-in reporter) PMID:24194600
- Pcdhb22: (TS28, knock-in reporter) PMID:24194600
- Srprb: (TS28, knock-in reporter) PMID:24194600
- Rab11fip5: (TS28, knock-in reporter) PMID:24194600
- Frs3: (TS28, RT-PCR) PMID:11335123
- Sipa1l1: (TS28, knock-in reporter) PMID:24194600
- Lifr: (TS28, northern) PMID:8621407
- Mrpl58: (TS28, knock-in reporter) PMID:24194600
- Bhlhe40: (TS28, knock-in reporter) PMID:24194600
- Dach1: (TS28, knock-in reporter) PMID:24194600
- Pard6a: (TS28, knock-in reporter) PMID:24194600
- Spi1: (TS28, knock-in reporter) PMID:24194600
- Pde1b: (TS28, RT-PCR)
- Slc6a14: (TS26, RNA in situ) PMID:11447016; (TS28, northern) PMID:11447016
- Grik5: (TS28, RT-PCR)
- Slc40a1: (TS28, RT-PCR); (TS28, knock-in reporter) PMID:24194600
- Slc46a3: (TS28, knock-in reporter) PMID:24194600
- Stx16: (TS28, knock-in reporter) PMID:24194600
- Sema3a: (TS22, RNA in situ) PMID:17362911
- Nmb: (TS28, knock-in reporter) PMID:24194600
- Comt: (TS28, knock-in reporter) PMID:24194600
- Rbl2: (TS28, knock-in reporter) PMID:24194600
- Rab24: (TS28, knock-in reporter) PMID:24194600
- Lgals3: (TS28, knock-in reporter) PMID:24194600
- Dapk1: (TS28, knock-in reporter) PMID:24194600
- Mki67: (TS28, immunohistochemistry) PMID:24923387
- Septin5: (TS28, knock-in reporter) PMID:24194600
- Mapk1: (TS27, western) PMID:35493520; (TS26, western) PMID:35493520
- Foxa1: (TS28, RNase protection) PMID:8034310; (TS28, immunohistochemistry) PMID:15567715
- Impa1: (TS28, western) PMID:23205734
- Nsf: (TS28, knock-in reporter) PMID:24194600
- Grik1: (TS28, knock-in reporter) PMID:24194600
- Ciroz: (TS28, knock-in reporter) PMID:24194600
- Cyb5r3: (TS28, knock-in reporter) PMID:24194600
- Gabpa: (TS28, RT-PCR) PMID:15656975; (TS28, northern) PMID:15656975
- Sox4os: (TS28, RT-PCR) PMID:26802803
- Chrna2: (TS28, RT-PCR)
- Cdh4: (TS28, knock-in reporter) PMID:24194600
- Fam120b: (TS28, knock-in reporter) PMID:24194600
- Itga2: (TS28, knock-in reporter) PMID:24194600
- Fastkd5: (TS28, knock-in reporter) PMID:24194600
- Shmt1: (TS28, knock-in reporter) PMID:24194600
- Nkx2-5: (TS20, RT-PCR) PMID:17131407
- Ap1g1: (TS28, knock-in reporter) PMID:24194600
- Btbd3: (TS28, knock-in reporter) PMID:24194600
- Serpine2: (TS28, western) PMID:8306878; (TS28, northern) PMID:8306878
- Tlk1: (TS28, knock-in reporter) PMID:24194600
- Ifnar2 (interferon (alpha and beta) receptor 2): (TS28, northern) PMID:11154225
- Sgo1: (TS28, western) PMID:28748208
- Thra: (TS28, knock-in reporter) PMID:24194600
- Vopp1: (TS28, knock-in reporter) PMID:24194600
- Dpm2: (TS28, knock-in reporter) PMID:24194600
- Jam2: (TS28, knock-in reporter) PMID:24194600
- Mboat7: (TS28, knock-in reporter) PMID:24194600
- Setd6: (TS28, knock-in reporter) PMID:24194600
- Foxs1: (TS24, RT-PCR) PMID:18288644
- Chmp4c: (TS28, knock-in reporter) PMID:24194600
- Nt5c: (TS28, knock-in reporter) PMID:24194600
- Pgc: (TS28, RT-PCR) PMID:34391772
- Nrsn1: (TS28, knock-in reporter) PMID:24194600
- Snx3: (TS28, knock-in reporter) PMID:24194600
- Nek7: (TS28, knock-in reporter) PMID:24194600
- Psap: (TS28, RT-PCR) PMID:15469878
- Trip13: (TS28, knock-in reporter) PMID:24194600
- Polr2h: (TS28, knock-in reporter) PMID:24194600
- Hlx: (TS28, RNase protection) PMID:1672660
- Cr1l: (TS28, knock-in reporter) PMID:24194600
- Htr4: (TS28, RT-PCR)
- Smurf2: (TS28, knock-in reporter) PMID:24194600
- Tnk1: (TS28, knock-in reporter) PMID:24194600
- Smoc1: (TS28, knock-in reporter) PMID:24194600
- Zbtb5: (TS28, knock-in reporter) PMID:24194600
- Hemgn: (TS28, knock-in reporter) PMID:24194600
- Pcsk5: (TS28, RNA in situ) PMID:16354705; (TS28, knock-in reporter) PMID:24194600
- Vstm5: (TS28, RT-PCR) PMID:27683913
- Slc39a8: (TS28, knock-in reporter) PMID:24194600
- Ankib1 (ankyrin repeat and IBR domain containing 1): (TS28, knock-in reporter) PMID:24194600
- Il7: (TS28, knock-in reporter) PMID:22786774
- Jtb: (TS28, knock-in reporter) PMID:24194600
- B3gnt3: (TS28, RT-PCR)
- Il15: (TS28, knock-in reporter) PMID:24194600
- Tpcn1: (TS28, RT-PCR) PMID:19557428; (TS28, knock-in reporter) PMID:24194600
- Rab40c: (TS28, knock-in reporter) PMID:24194600
- Col4a5: (TS28, knock-in reporter) PMID:24194600
- Ntf3: (TS25, knock-in reporter) PMID:20387078
- Dnajb3: (TS28, knock-in reporter) PMID:24194600
- Casp12: (TS28, RT-PCR)
- Dhx29: (TS28, knock-in reporter) PMID:24194600
- Tyro3: (TS28, RNase protection) PMID:7857657
- Btrc: (TS28, knock-in reporter) PMID:24194600
- Aldh1a2: (TS20, RT-PCR) PMID:17131407
- Klhdc7a: (TS28, knock-in reporter) PMID:24194600
- Npff: (TS28, knock-in reporter) PMID:24194600
- Bcl7b: (TS28, knock-in reporter) PMID:24194600
- Ctso: (TS28, knock-in reporter) PMID:24194600
- Ece1: (TS22, RT-PCR) PMID:17131407; (TS20, RT-PCR) PMID:17131407
- Sdhc: (TS28, knock-in reporter) PMID:24194600
- Cyp7b1: (TS28, knock-in reporter) PMID:24194600
- Tnxb: (TS28, knock-in reporter) PMID:24194600
- Abhd8: (TS28, knock-in reporter) PMID:24194600
- Il1a: (TS28, knock-in reporter) PMID:24194600
- Gpr87: (TS28, knock-in reporter) PMID:24194600
- Nptn: (TS28, knock-in reporter) PMID:24194600
- Elof1: (TS28, knock-in reporter) PMID:24194600
- Scn11a: (TS28, RT-PCR)
- Rin3: (TS28, knock-in reporter) PMID:24194600
- Fzd6: (TS28, RT-PCR)
- Klf13: (TS28, northern) PMID:10642511
- Glrx3: (TS28, knock-in reporter) PMID:24194600
- Tgfbr1 (transforming growth factor, beta receptor I): (TS28, RT-PCR)
- Gm44934: (TS28, RT-PCR) PMID:34861058
- Rbms1: (TS28, knock-in reporter) PMID:24194600
- Gfra2: (TS20, RT-PCR) PMID:17131407
- Fbxo30: (TS28, knock-in reporter) PMID:24194600
- Mmgt2: (TS28, knock-in reporter) PMID:24194600
- Zfp609: (TS28, knock-in reporter) PMID:24194600
- Tulp3: (TS28, knock-in reporter) PMID:24194600
- Avpr1b: (TS28, RT-PCR)
- Mapk8: (TS26, western) PMID:35493520; (TS27, western) PMID:35493520
- Gimap6 (GTPase, IMAP family member 6): (TS28, knock-in reporter) PMID:24194600
- Tex2: (TS28, knock-in reporter) PMID:24194600
- Ppm1g (protein phosphatase 1G (formerly 2C), magnesium-dependent, gamma isoform): (TS28, northern) PMID:8649829; (TS28, RT-PCR)
- Ppp1r35: (TS28, knock-in reporter) PMID:24194600
- Rnf186: (TS28, knock-in reporter) PMID:24194600
- Gm19656: (TS28, RT-PCR) PMID:34861058
- Mthfsl: (TS28, knock-in reporter) PMID:24194600
- Mapkbp1: (TS28, knock-in reporter) PMID:24194600
- Nub1: (TS28, knock-in reporter) PMID:24194600
- Cript: (TS28, knock-in reporter) PMID:24194600
- Chtf18: (TS28, knock-in reporter) PMID:24194600
- Slc35d1: (TS28, knock-in reporter) PMID:24194600
- Pigh: (TS28, knock-in reporter) PMID:24194600
- Lpp: (TS28, knock-in reporter) PMID:24194600
- Ahnak: (TS28, knock-in reporter) PMID:24194600
- Tpp1: (TS28, RT-PCR)
- Ash2l: (TS28, knock-in reporter) PMID:24194600
- Dsg2: (TS28, knock-in reporter) PMID:24194600
- Tmem222: (TS28, knock-in reporter) PMID:24194600
- Hdac10: (TS28, knock-in reporter) PMID:24194600
- Akr1d1: (TS28, knock-in reporter) PMID:24194600
- Fzd8: (TS28, RT-PCR)
- Mettl16: (TS28, knock-in reporter) PMID:24194600
- Gabbr1: (TS28, RT-PCR)
- Snrnp200: (TS28, knock-in reporter) PMID:24194600
- Neo1: (TS27, RT-PCR) PMID:16032658; (TS28, RT-PCR) PMID:16032658
- Foxc1 (forkhead box C1): (TS28, RNase protection) PMID:9767123
- Zfp14: (TS28, knock-in reporter) PMID:24194600
- Adcyap1r1: (TS28, knock-in reporter) PMID:24194600
- Pold2 (polymerase (DNA directed), delta 2, regulatory subunit): (TS28, knock-in reporter) PMID:24194600
- Btbd1: (TS28, knock-in reporter) PMID:24194600
- Kntc1 (kinetochore associated 1): (TS28, knock-in reporter) PMID:24194600
- Cdh1: (TS19, immunohistochemistry) PMID:35830795
- Sox18: (TS28, knock-in reporter) PMID:24194600
- Bzw2: (TS28, knock-in reporter) PMID:24194600
- Lrp5: (TS28, RT-PCR)
- Prkaa2: (TS28, knock-in reporter) PMID:24194600
- Rela: (TS27, western) PMID:35493520; (TS27, RT-PCR) PMID:35493520; 2 more
- Slc18a1: (TS28, RT-PCR)
- Tpx2: (TS26, RT-PCR) PMID:35493520; (TS27, RT-PCR) PMID:35493520
- Clec3b: (TS28, knock-in reporter) PMID:24194600
- Dnaja1: (TS28, knock-in reporter) PMID:24194600
- Adar: (TS28, knock-in reporter) PMID:24194600
- Rrm1: (TS28, knock-in reporter) PMID:24194600
- Kif21a: (TS28, knock-in reporter) PMID:24194600
- Meis3: (TS28, knock-in reporter) PMID:24194600
- Ckap4: (TS28, knock-in reporter) PMID:24194600
- Chn1: (TS28, knock-in reporter) PMID:24194600
- Adck2: (TS28, knock-in reporter) PMID:24194600
- Aldoa: (TS28, knock-in reporter) PMID:24194600
- Edn2: (TS28, knock-in reporter) PMID:24194600
- Fzd3: (TS28, knock-in reporter) PMID:24194600
- Cdca5: (TS28, knock-in reporter) PMID:24194600
- Fam217b: (TS28, knock-in reporter) PMID:24194600
- Hectd2: (TS28, knock-in reporter) PMID:24194600
- Pon2: (TS28, knock-in reporter) PMID:24194600
- Tmem158 (transmembrane protein 158): (TS28, RT-PCR) PMID:16964279
- Psmc6: (TS28, knock-in reporter) PMID:24194600
- Foxa3: (TS28, RNase protection) PMID:8034310
- Parpbp: (TS28, knock-in reporter) PMID:24194600
- Lyve1: (TS28, immunohistochemistry) PMID:22786774
- Ly6g: (TS27, RT-PCR) PMID:35493520; (TS26, RT-PCR) PMID:35493520
- Gfod1: (TS28, knock-in reporter) PMID:24194600
- Pawr (pro-apoptotic WT1 regulator): (TS28, knock-in reporter) PMID:24194600
- Tada1: (TS28, knock-in reporter) PMID:24194600
- Aqp11: (TS28, knock-in reporter) PMID:24194600
- Hmcn2: (TS28, knock-in reporter) PMID:24194600
- Mtmr3: (TS28, knock-in reporter) PMID:24194600
- Zscan21: (TS28, knock-in reporter) PMID:24194600
- Ly6d: (TS26, RT-PCR) PMID:35493520; (TS27, RT-PCR) PMID:35493520
- Hnrnpc: (TS28, knock-in reporter) PMID:24194600
- Adamdec1: (TS19, RNA in situ) PMID:35830795; (TS21, RNA in situ) PMID:35830795
- Ube2o: (TS28, knock-in reporter) PMID:24194600
- Kcnj11: (TS28, knock-in reporter) PMID:24194600
- Cast: (TS28, knock-in reporter) PMID:24194600
- Foxo1: (TS28, knock-in reporter) PMID:24194600
- Sdha: (TS28, knock-in reporter) PMID:24194600
- Relb: (TS26, RT-PCR) PMID:35493520; (TS27, RT-PCR) PMID:35493520
- Stk38: (TS28, knock-in reporter) PMID:24194600
- Pate4: (TS28, knock-in reporter) PMID:24194600
- Ccdc28a: (TS28, knock-in reporter) PMID:24194600
- Ctsc: (TS28, RT-PCR)
- Pigr: (TS27, RT-PCR) PMID:35493520; (TS26, western) PMID:35493520; 2 more
- Sema4d: (TS28, knock-in reporter) PMID:24194600
- Kif3c: (TS28, knock-in reporter) PMID:24194600
- Gata2: (TS20, RT-PCR) PMID:17131407
- Emilin3: (TS28, knock-in reporter) PMID:24194600
- Gpr37 (G protein-coupled receptor 37): (TS28, RT-PCR)
- Ramp1 (receptor (calcitonin) activity modifying protein 1): (TS28, knock-in reporter) PMID:24194600
- Trp53: (TS28, knock-in reporter) PMID:24194600
- Chpt1: (TS28, knock-in reporter) PMID:24194600
- Dcps: (TS28, knock-in reporter) PMID:24194600
- Vmp1: (TS28, western) PMID:42284404
- Iws1: (TS28, immunohistochemistry) PMID:30208029
- Tpgs2: (TS28, knock-in reporter) PMID:24194600
- Atp5mk: (TS28, knock-in reporter) PMID:24194600
- F2r: (TS28, northern) PMID:15457341
- Katnb1 (katanin p80 (WD40-containing) subunit B 1): (TS28, knock-in reporter) PMID:24194600
- Mmp2: (TS26, RT-PCR) PMID:35493520; (TS27, RT-PCR) PMID:35493520
- Galp: (TS28, knock-in reporter) PMID:24194600
- Hnrnpab: (TS28, knock-in reporter) PMID:24194600
- Cdc34: (TS28, knock-in reporter) PMID:24194600
- Rexo2 (RNA exonuclease 2): (TS28, knock-in reporter) PMID:24194600
- Myd88: (TS27, RT-PCR) PMID:35493520; (TS26, RT-PCR) PMID:35493520; 2 more
- Cnn1: (TS26, RNA in situ) PMID:8550594
- Cer1: (TS28, RT-PCR)
- Ccnb1 (cyclin B1): (TS28, knock-in reporter) PMID:24194600
- Rad51ap1: (TS28, knock-in reporter) PMID:24194600
- Adamts4: (TS28, RT-PCR)
- Epgn: (TS28, knock-in reporter) PMID:24194600
- Mmp3: (TS27, RT-PCR) PMID:35493520; (TS27, western) PMID:35493520; 2 more
- Mast3: (TS28, knock-in reporter) PMID:24194600
- Syn3 (synapsin III): (TS28, knock-in reporter) PMID:24194600
- Tnfrsf18: (TS28, RT-PCR) PMID:16155000
- Nisch: (TS28, knock-in reporter) PMID:24194600
- Rab43: (TS28, knock-in reporter) PMID:24194600
- Pcdh9: (TS28, knock-in reporter) PMID:24194600
- Smoc2: (TS28, knock-in reporter) PMID:24194600
- Hsf1 (heat shock factor 1): (TS28, knock-in reporter) PMID:24194600
- AI837181: (TS28, knock-in reporter) PMID:24194600
- Prss8: (TS28, RT-PCR) PMID:20152175
- Foxo3: (TS28, knock-in reporter) PMID:24194600
- Mrm3: (TS28, knock-in reporter) PMID:24194600
- Sema3f: (TS28, knock-in reporter) PMID:24194600
- Mir344b: (TS28, RT-PCR) PMID:27034842
- Mdp1: (TS28, knock-in reporter) PMID:24194600
- Trim31: (TS28, knock-in reporter) PMID:24194600
- Mapk3 (mitogen-activated protein kinase 3): (TS27, western) PMID:35493520; (TS26, western) PMID:35493520
- Pax3 (paired box 3): (TS20, RT-PCR) PMID:17131407
- Ttc9 (tetratricopeptide repeat domain 9): (TS28, western) PMID:22917536
- Ccl2: (TS26, RT-PCR) PMID:35493520; (TS27, RT-PCR) PMID:35493520
- Notch1: (TS28, knock-in reporter) PMID:24194600
- Gabrp: (TS28, RT-PCR)
- Epb41l1: (TS28, knock-in reporter) PMID:24194600
- Pard3: (TS28, knock-in reporter) PMID:24194600
- Cpb1: (TS28, knock-in reporter) PMID:24194600
- S1pr4 (sphingosine-1-phosphate receptor 4): (TS28, RT-PCR)
- Chst3: (TS28, RT-PCR)
- Uchl1: (TS22, immunohistochemistry) PMID:9895385; (TS28, RT-PCR); 2 more
- Pparg: (TS28, knock-in reporter) PMID:24194600
- Slc37a4: (TS28, northern) PMID:9822626
- Galr1: (TS28, RT-PCR)
- Zwilch: (TS28, knock-in reporter) PMID:24194600
- Catsperz: (TS28, knock-in reporter) PMID:24194600
- Ppp1r3b: (TS28, northern) PMID:16949035
- Ift74: (TS28, knock-in reporter) PMID:24194600
- Mcrs1 (microspherule protein 1): (TS28, knock-in reporter) PMID:24194600
- Kif26b: (TS28, knock-in reporter) PMID:24194600
- Atg13 (autophagy related 13): (TS28, knock-in reporter) PMID:24194600
- Mmp8: (TS27, RT-PCR) PMID:35493520; (TS26, RT-PCR) PMID:35493520; 2 more
- Dnttip1: (TS28, knock-in reporter) PMID:24194600
- Podn: (TS28, knock-in reporter) PMID:24194600
- Tmem161b: (TS28, knock-in reporter) PMID:24194600
- Oas1e: (TS28, RT-PCR) PMID:31322925
- Cep164: (TS28, knock-in reporter) PMID:24194600
- Arhgef10: (TS28, knock-in reporter) PMID:24194600
- Abcg2: (TS28, knock-in reporter) PMID:24194600
- Dnajc9 (DnaJ heat shock protein family (Hsp40) member C9): (TS28, knock-in reporter) PMID:24194600
- Ntsr1: (TS28, RT-PCR)
- Cep126: (TS28, knock-in reporter) PMID:24194600
- Mmp19: (TS27, RT-PCR) PMID:35493520; (TS26, RT-PCR) PMID:35493520
- Sox9: (TS20, RT-PCR) PMID:17131407
- Esrra: (TS28, knock-in reporter) PMID:24194600
- Zfp536 (zinc finger protein 536): (TS28, knock-in reporter) PMID:24194600
- Tlr2: (TS28, RT-PCR); (TS27, RT-PCR) PMID:35493520; 1 more
- Lrrfip1: (TS28, knock-in reporter) PMID:24194600
- Hibadh: (TS28, knock-in reporter) PMID:24194600
- Snx18 (sorting nexin 18): (TS28, knock-in reporter) PMID:24194600
- B3galt5: (TS28, RT-PCR)
- Gfra1 (glial cell line derived neurotrophic factor family receptor alpha 1): (TS20, RT-PCR) PMID:17131407
- Runx3: (TS28, immunohistochemistry) PMID:15514019
- Egln3: (TS28, knock-in reporter) PMID:24194600
- Mrpl51: (TS28, knock-in reporter) PMID:24194600
- Il10rb: (TS27, northern) PMID:12584606; (TS26, northern) PMID:12584606; 1 more
- Rapgef1: (TS28, knock-in reporter) PMID:24194600
- Srd5a3: (TS28, knock-in reporter) PMID:24194600
- Cmtr2 (cap methyltransferase 2): (TS28, knock-in reporter) PMID:24194600
- Arrb1: (TS28, knock-in reporter) PMID:24194600
- Bbs4: (TS28, knock-in reporter) PMID:24194600
- Top3a: (TS28, knock-in reporter) PMID:24194600
- Nfyb: (TS20, RT-PCR) PMID:17131407
- Cldn12: (TS28, knock-in reporter) PMID:24194600
- Stim2: (TS28, knock-in reporter) PMID:24194600
- Acadm (acyl-Coenzyme A dehydrogenase, medium chain): (TS28, knock-in reporter) PMID:24194600
- Btg2: (TS28, knock-in reporter) PMID:24194600
- Hipk4: (TS28, knock-in reporter) PMID:24194600
- Adipor1: (TS28, knock-in reporter) PMID:24194600; (TS28, RT-PCR)
- Sart1: (TS28, knock-in reporter) PMID:24194600
- Nemf: (TS28, knock-in reporter) PMID:24194600
- Hmbs: (TS28, knock-in reporter) PMID:24194600
- Plp1: (TS28, RT-PCR) PMID:9253653
- Sfxn5: (TS28, knock-in reporter) PMID:24194600
- Wnt8a: (TS28, RT-PCR) PMID:34861058
- Ntaq1: (TS28, knock-in reporter) PMID:24194600
- Spin1: (TS28, knock-in reporter) PMID:24194600
- Usp2: (TS28, knock-in reporter) PMID:24194600
- Stambp: (TS28, knock-in reporter) PMID:24194600
- Casz1: (TS28, knock-in reporter) PMID:24194600
- Rtn4ip1 (reticulon 4 interacting protein 1): (TS28, knock-in reporter) PMID:24194600
- Furin (furin, paired basic amino acid cleaving enzyme): (TS28, knock-in reporter) PMID:24194600
- Nt5dc3: (TS28, western) PMID:15827139
- Arhgef11: (TS28, knock-in reporter) PMID:24194600
- Mrpl18: (TS28, knock-in reporter) PMID:24194600
- Tmem51: (TS28, knock-in reporter) PMID:24194600
- Fstl1: (TS28, knock-in reporter) PMID:24194600
- Adgrb2: (TS28, knock-in reporter) PMID:24194600
- Rgs2: (TS28, RT-PCR)
- Htr3b: (TS28, knock-in reporter) PMID:24194600
- Tagln2: (TS26, immunohistochemistry) PMID:12049783
- Rab36: (TS28, knock-in reporter) PMID:24194600
- Klf5: (TS28, northern) PMID:9973612
- Timp1: (TS28, northern) PMID:9013889
- Il6: (TS27, RT-PCR) PMID:35493520; (TS26, RT-PCR) PMID:35493520
- Nxn: (TS28, knock-in reporter) PMID:24194600
- Map3k7: (TS28, knock-in reporter) PMID:24194600
- Emg1: (TS28, knock-in reporter) PMID:24194600
- Stx2: (TS28, knock-in reporter) PMID:24194600
- Shh: (TS20, RNA in situ) PMID:16308329; (TS20, RT-PCR) PMID:17131407; 1 more
- Tox4: (TS28, knock-in reporter) PMID:24194600
- Rnf25: (TS28, knock-in reporter) PMID:24194600
- Pdgfrb (platelet derived growth factor receptor, beta polypeptide): (TS28, knock-in reporter) PMID:24194600
- Rhbdf1: (TS28, knock-in reporter) PMID:24194600
- Gal: (TS28, knock-in reporter) PMID:24194600
- Bach1: (TS28, knock-in reporter) PMID:24194600
- Phox2b: (TS20, RT-PCR) PMID:17131407
- Lrrk1: (TS28, knock-in reporter) PMID:24194600
- Rln1 (relaxin 1): (TS28, knock-in reporter) PMID:24194600
- Stat3: (TS20, RT-PCR) PMID:17131407
- Snapin: (TS28, knock-in reporter) PMID:24194600
- Hmga2 (high mobility group AT-hook 2): (TS27, northern) PMID:8918814
- Defb20: (TS28, knock-in reporter) PMID:24194600
- Gm45188: (TS28, RT-PCR) PMID:34861058
- Ptch2 (patched 2): (TS28, RT-PCR)
- Mob2: (TS28, knock-in reporter) PMID:24194600
- Bbox1: (TS28, knock-in reporter) PMID:24194600
- Ptger1: (TS28, RT-PCR)
- Trappc2b: (TS28, knock-in reporter) PMID:24194600
- Adh1: (TS28, RNA in situ) PMID:8892527
- Zfp207: (TS28, knock-in reporter) PMID:24194600
- Rad1: (TS28, knock-in reporter) PMID:24194600
- Srcin1: (TS28, knock-in reporter) PMID:24194600
- Srsf11: (TS28, knock-in reporter) PMID:24194600
- Gsdme: (TS28, northern) PMID:8649829
- Ppp1r9b: (TS28, knock-in reporter) PMID:24194600
- Rnf10: (TS28, knock-in reporter) PMID:24194600
- Ube2m: (TS28, knock-in reporter) PMID:24194600
- Eaf1 (ELL associated factor 1): (TS28, knock-in reporter) PMID:24194600
- Igsf8: (TS20, RNA in situ) PMID:12595239
- Jak3: (TS26, RT-PCR) PMID:35493520; (TS27, RT-PCR) PMID:35493520
- Dbf4: (TS28, knock-in reporter) PMID:24194600
- Ndrg4: (TS28, knock-in reporter) PMID:24194600
- Pdpn: (TS28, knock-in reporter) PMID:24194600
- Gm40264: (TS28, RT-PCR) PMID:28335007
- Ckmt1 (creatine kinase, mitochondrial 1, ubiquitous): (TS28, western) PMID:24587121; (TS28, RT-PCR) PMID:24587121
- Adam21: (TS28, RT-PCR)
- Ylpm1: (TS28, knock-in reporter) PMID:24194600
- Junb (jun B proto-oncogene, AP-1 transcription factor subunit): (TS28, knock-in reporter) PMID:24194600
- Cyb5d2: (TS28, knock-in reporter) PMID:24194600; (TS28, RT-PCR) PMID:19968755
